# anterior protocerebral neuromere

Organism: Drosophila melanogaster
Source: FlyBase phenotype annotations (phenotypic class, or the anatomical structure affected)

Anterior domain of the protocerebral neuromere of the embryo.

Genes whose perturbation gives this phenotype (1):
- tll (tailless): tll<l49> PMID:9070327

Identifier: FBbt:00001927
Parent terms: is a multicellular structure; part of embryonic protocerebrum; part of central brain primordium
